Organism: Saccharomyces cerevisiae
Source: TFLink, small- and large-scale evidence

Targets (1):
- IME2 (protein kinase IME2)

Transcription factor: UME1 (Ume1p)
